# primary autosomal recessive microcephaly 12

Organism: Homo sapiens
Source: Rat Genome Database disease ontology annotations
Evidence codes: IAGP association of genotype and phenotype

A primary autosomal recessive microcephaly that has material basis in homozygous or compound heterozygous mutation in the CDK6 gene on chromosome 7q21.

Genes annotated directly (1):
- CDK6 (cyclin dependent kinase 6): IAGP from ClinVar; IAGP from OMIM; IAGP from ClinVar PMID:25741868

Identifier: DOID:0070284
Synonyms: CDK6-related condition; MCPH12
Parent terms: is a autosomal recessive primary microcephaly
